Organism: Danio rerio
Source: FishEnrichr library Phenotype GeneRIF
Set type: genes linked to the term through PubMed papers that mention both

Genes (11):
- grk3 (G protein-coupled receptor kinase 3)
- dzank1 (double zinc ribbon and ankyrin repeat domains 1)
- rab6a (RAB6A, member RAS oncogene family)
- rho (rhodopsin)
- kif3a (kinesin family member 3A)
- s1pr2 (sphingosine-1-phosphate receptor 2)
- dync1h1 (dynein, cytoplasmic 1, heavy chain 1)
- ninl (ninein-like)
- ahi1 (Abelson helper integration site 1)
- rhol (rhodopsin, like)
- ift122 (intraflagellar transport 122 homolog (Chlamydomonas))

Gene set: rhodopsin metabolic process
